# cul4a

Organism: Homo sapiens
Source: Harmonizome dataset GeneRIF Biological Term Annotations
Set type: biological term
Association: gene-biological term associations from literature-supported statements describing functions of genes
Measurement: association by literature curation

cullin 4A. CUL4A is the ubiquitin ligase component of a multimeric complex involved in the degradation of DNA damage-response proteins (Liu et al., 2009 [PubMed 19481525]).[supplied by OMIM, Oct 2009] (NCBI Entrez Gene Database, 8451)

Genes (19):
H1-2 XPC TP53 ZEB1 CUL4B COP1 DDA1 TFDP1 CDC16 ABCB1 DDB1 DDB2 MDM2 CUL4A DET1 DCAF1 RBX1 EGFR JUN
